Organism: Caenorhabditis elegans
Source: WormBase anatomy annotations

Genes expressed here (32):
- plr-1 (putative E3 ubiquitin-protein ligase plr-1): partial, WBPaper00046126
- prkl-1 (LIM zinc-binding domain-containing protein): WBPaper00040178 | enriched, WBPaper00061651; WBPaper00066550
- nlp-7 (Neuropeptide-like protein 7): WBPaper00051053 | enriched, WBPaper00061651; WBPaper00066550
- grk-2 (G protein-coupled receptor kinase 2): WBPaper00050796
- unc-62 (Homeobox protein unc-62): WBPaper00060123 | enriched, WBPaper00061651
- acr-14 (AcetylCholine Receptor): WBPaper00025141; WBPaper00030839
- unc-4 (Homeobox protein unc-4): WBPaper00044613; WBPaper00060123 | enriched, WBPaper00061651
- exc-7 (RRM domain-containing protein): WBPaper00058767 | enriched, WBPaper00061651
- cat-1 (Major facilitator superfamily (MFS) profile domain-containing protein): WBPaper00003348; WBPaper00033045 | enriched, WBPaper00061651; WBPaper00066550
- lin-11 (Protein lin-11): WBPaper00029005; WBPaper00044409; WBPaper00060123 | enriched, WBPaper00061651
- gon-1 (A disintegrin and metalloproteinase with thrombospondin motifs gon-1;Peptidase M12B domain-containing protein): WBPaper00048391 | enriched, WBPaper00061651; WBPaper00066550
- coq-8 (Atypical kinase coq-8, mitochondrial): WBPaper00027036
- fkh-8 (Forkhead box protein pes-1): WBPaper00065747
- ceh-58 (Homeobox domain-containing protein): WBPaper00060123 | enriched, WBPaper00066550
- lin-41 (Protein lin-41): WBPaper00061922
- zag-1 (Zinc finger E-box-binding homeobox protein zag-1): WBPaper00060123 | enriched, WBPaper00066550
- pag-3 (Zinc finger protein GFI1 homolog pag-3): WBPaper00005229
- top-1 (DNA topoisomerase 1): WBPaper00040927
- ptps-1 (Putative 6-pyruvoyl tetrahydrobiopterin synthase): WBPaper00044605; WBPaper00046585
- fntb-1 (Protein farnesyltransferase subunit beta): WBPaper00049708
- unc-17 (Vesicular acetylcholine transporter unc-17): WBPaper00049020 | enriched, WBPaper00061651; WBPaper00066550
- lin-39 (Homeobox protein lin-39): WBPaper00060123; WBPaper00062521 | enriched, WBPaper00061651
- nhr-60 (Nuclear hormone receptor family member nhr-60): WBPaper00030774
- ida-1 (Receptor-type tyrosine-protein phosphatase-like ida-1): WBPaper00013484 | enriched, WBPaper00061651
- cdh-3 (Cadherin-3): WBPaper00002636
- vang-1 (Vang-like protein): WBPaper00040178
- flp-11 (SPLDEEDFAPESPLQ-amide): WBPaper00051053
- dsh-1 (DiSHevelled related): WBPaper00040178
- cca-1 (Voltage-dependent T-type calcium channel subunit alpha): WBPaper00050728 | enriched, WBPaper00066550
- ptc-3 (Protein patched homolog 3): WBPaper00037993
- kcnl-1 (Calmodulin-binding domain-containing protein): WBPaper00061002 | enriched, WBPaper00066550
- mab-5 (Homeobox protein mab-5): WBPaper00001798; WBPaper00060123; WBPaper00062521 | enriched, WBPaper00061651; WBPaper00066550

Genes expressed here: WBPaper00060123 (14):
ceh-38, nsy-7, ceh-30, ceh-21, ceh-88, ceh-89, ceh-100, ceh-82, ceh-74, ceh-41, ceh-20, ceh-48, ceh-39, ceh-44

Genes expressed here: enriched, WBPaper00061651 (104):
tts-2, F44E5.5, flp-6, clhm-1, mab-20, nssp-24, linc-7, lin-42, nlp-13, nssp-8, nlp-63, egl-30, F30F8.5, fmi-1, F40F8.5, F43C9.2, K09F6.13, unc-76, T02E9.5, flp-9, Y97E10C.1, flp-2, cka-2, F44E5.4, gpc-2,
F44F4.15, C49G7.10, vab-7, ret-1, unc-69, irg-2, F23A7.8, unc-54, egl-18, nlp-6, tbc-7, twf-2, rilp-1, his-62, ilys-4, cope-1, rplp-1, tlp-1, cpi-2, sdn-1, pqn-83, nrsn-1, flp-28, sec-62, svop-1,
C34F6.10, C14A11.5, T14G8.4, skr-1, rgs-2, snf-1, chdp-1, R06C1.4, F13E9.11, ben-1, T10B5.4, tent-5, Y41D4A.4, tba-1, nssp-19, pugs-6, hrpa-1, W02C12.2, lgc-58, his-35, F55C10.5, sax-7, ctc-2, C50F4.6, tbb-2,
F52A8.1, C06E7.2, npr-27, sbt-1, pod-1, F07H5.3, vha-20, T13H5.1, slo-2, F53C3.4, unc-9, F44E2.10, his-41, sptf-1, unc-115, pcbd-1, unc-32, ugt-50, tpan-1, Y57G11C.22, ubh-1, pgal-1, hil-3, shk-1, nurf-1,
M176.5, mtpn-1, C01H6.3, flp-3

Genes expressed here: enriched, WBPaper00061651; WBPaper00066550 (49):
F14H12.3, Y116F11A.6, F26A10.2, flp-24, C50F4.9, T04F8.9, tax-6, ser-7, irk-1, sek-1, Y72A10A.1, ztf-11, twk-26, T27A10.2, ctbp-1, cwn-1, F39E9.6, flp-22, W07E6.5, T19D12.6, F32B4.5, gst-7, crld-1, nlp-36, egl-23,
flp-27, nlp-79, vha-2, lon-2, nlp-50, hil-2, nssp-17, Y45F10B.13, T05D4.2, hlb-1, gopc-1, T12F5.2, ZC21.10, nssp-18, lim-9, M163.9, npr-18, ctdh-1, VM106R.1, egl-3, dyf-6, ncs-2, cah-1, clc-3

Genes expressed here: enriched, WBPaper00066550 (362):
21ur-12495, aat-3, abtm-1, abts-3, acl-11, act-3, adm-2, afd-1, aho-3, ain-2, aldo-1, anc-1, apl-1, aqp-7, arrd-14, arrd-17, atgp-2, attf-4, B0034.5, B0041.1, B0207.2, B0228.6, B0228.7, B0361.4, bath-15,
bcl-11, bra-1, bre-3, bris-1, bug-1, C01F1.6, C05D9.9, C05E11.2, C07A9.9, C07C7.1, C08G9.1, C15H9.4, C17H11.6, C18D11.1, C24A3.4, C24A8.6, C28C12.11, C28H8.2, C29H12.6, C30F2.2, C34F6.5, C35D10.12, C38C3.4, C41D11.3, C44B7.7,
C44H4.8, C46H3.2, C50F4.1, cal-1, cdh-1, cdk-14, cgef-1, cha-1, cki-1, clr-1, cnt-1, cpna-5, crn-7, crtc-1, ctc-3, cTel55X.1, cyn-3, cysl-3, D2007.2, daf-2, dgn-1, disl-2, dkf-2, dmsr-1, dnc-1,
dop-6, dre-1, eak-7, EEED8.15, eef-1A.2, efn-2, efn-4, egl-6, ehbp-1, ell-1, ensa-1, epg-2, etr-1, exc-4, exc-5, exp-2, F07H5.5, F08G5.3, F09E5.8, F09G2.8, F21D12.3, F22E12.3, F26F2.8, F35D11.1, F39H12.3,
F40H3.6, F44A2.5, F45E1.5, F48F7.6, F49F1.14, F52D10.2, F52E10.4, F53A10.2, F53B1.3, F54F7.8, F54G2.1, F55H2.5, F56D6.17, F57B10.8, F57G12.1, F59B2.9, F59B8.1, famk-1, fbxb-74, fkb-2, flp-23, fnip-2, frm-1, frpr-2, frpr-9,
fut-6, glb-13, glb-14, glb-18, glb-23, glb-4, glod-4, glrx-10, gnrr-2, grd-16, gst-40, H01G02.3, H03E18.1, H03E18.2, H09F14.1, haao-1, hgap-2, hil-1, hint-3, his-24, hmg-1.1, hot-7, idh-1, inpp-1, inx-1,
inx-10, inx-19, irk-3, jun-1, K01A12.3, K03A11.5, K06A4.2, K09F5.6, K10C8.4, K10D6.4, kin-32, klp-4, lgc-54, lin-17, lin-24, linc-14, linc-25, linc-26, linc-35, lon-8, lrch-1, lron-7, lst-5, M106.8, mau-2,
max-1, max-2, mdt-15, mdt-26, mec-15, melo-1, met-2, mig-1, mig-15, mig-38, mpk-1, mps-1, msra-1, mtm-6, ncs-5, ncs-6, ncx-2, ncx-4, ND1, ND6, nex-1, nhr-274, nhx-8, nipa-1, nlp-11,
nlp-15, nlp-5, nlp-53, nlp-61, nlp-64, nlp-70, nlp-81, npr-14, npr-24, npr-28, npr-3, npr-36, npr-5, npr-8, nssp-12, nssp-2, nssp-23, nssp-29, nssp-34, nssp-41, nssp-64, nssp-66, nssp-83, nsy-1, oxi-1,
pab-1, pab-2, pah-1, par-5, pcdr-1, pde-3, pde-6, pdzd-8, pfn-1, phac-1, pif-1, pigo-1, pitr-1, pkg-2, pkhm-2, plc-1, plp-1, pps-1, pqn-18, pry-1, psd-1, ptl-1, ptr-6, pxf-1, pyc-1,
qui-1, R02E12.5, R05D7.3, R05G6.10, R07E4.1, R11.3, R12B2.8, rbf-1, rde-4, rec-1, ref-1, rege-1, rhgf-1, rin-1, rmd-2, rme-4, rpl-17, rpl-29, rpl-38, rpl-4, rpl-41.2, rpl-9, rps-28, scd-2, shc-2,
shl-1, slc-17.1, slrp-1, smvt-1, snn-1, snt-3, sod-5, somi-1, spp-13, sprr-3, srb-16, srd-32, srd-33, srg-69, sto-4, sue-1, swsn-2.2, swsn-4, swt-5, syg-1, szy-2, T01B6.1, T01C8.2, T10B10.4, T10E9.8,
T17H7.7, T19C3.3, T19D7.5, T22B7.4, T24F1.4, T25B9.3, T25F10.3, T28D6.4, T28D9.16, T28D9.4, tag-68, tat-3, tba-4, ten-1, tni-1, tofu-1, tos-1, tph-1, tppp-1, tres-1, trk-1, ttc-17, tth-1, ttr-54, twk-23,
twk-9, tyra-3, unc-2, unc-58, unc-77, unc-95, vab-2, W04B5.5, W09G12.10, Y17D7C.9, Y32H12A.8, Y38H6C.16, Y41C4A.17, Y43F8B.9, Y44E3A.1, Y47A7.2, Y47G6A.30, Y4C6B.1, Y53G8B.1, Y54G11A.1, Y54G11A.19, Y59A8B.8, Y62E10A.20, Y70G10A.4, Y74C10AL.2,
Y77E11A.12, ZC190.4, ZC487.1, ZC581.9, ZK353.10, ZK484.3, ZK622.1, ZK792.7, ZK816.1, ZK858.5, ZK909.3, ZK938.3

Structure: VC5
Hermaphrodite specific ventral cord motor neuron innervates vulval muscles and ventral body muscles
Identifier: WBbt:0004613
Parent terms: is a VC neuron; is a serotonergic neuron
